# regulation of fibroblast proliferation

Organism: Homo sapiens
Source: Harmonizome dataset GO Biological Process Annotations 2015
Set type: biological process

Any process that modulates the frequency, rate or extent of multiplication or reproduction of fibroblast cells. (Gene Ontology, GO_0048145)

Genes (73):
- AGT (angiotensinogen)
- AGTR2 (angiotensin II receptor type 2)
- ANXA2 (annexin A2)
- AQP1 (aquaporin 1 (Colton blood group))
- B4GALT7 (beta-1,4-galactosyltransferase 7)
- BAX (BCL2 associated X, apoptosis regulator)
- BTC (betacellulin)
- C1QL4 (complement C1q like 4)
- CCNA2 (cyclin A2)
- CCNB1 (cyclin B1)
- CD300A (CD300a molecule)
- CD74 (CD74 molecule)
- CDC73 (cell division cycle 73)
- CDK4 (cyclin dependent kinase 4)
- CDK6 (cyclin dependent kinase 6)
- CDKN1A (cyclin dependent kinase inhibitor 1A)
- CRIPTO (cripto, EGF-CFC family member)
- CTC1 (CST telomere replication complex component 1)
- CTNNB1 (catenin beta 1)
- DAB2IP (DAB2 interacting protein)
- DACH1 (dachshund family transcription factor 1)
- DDR2 (discoidin domain receptor tyrosine kinase 2)
- E2F1 (E2F transcription factor 1)
- EGFR (epidermal growth factor receptor)
- EMD (emerin)
- EREG (epiregulin)
- ESR1 (estrogen receptor 1)
- FGF10 (fibroblast growth factor 10)
- FOSL2 (FOS like 2, AP-1 transcription factor subunit)
- FTH1 (ferritin heavy chain 1)
- GAS6 (growth arrest specific 6)
- GSTP1 (glutathione S-transferase pi 1)
- IFI30 (IFI30 lysosomal thiol reductase)
- IGF1 (insulin like growth factor 1)
- IL13 (interleukin 13)
- JUN (Jun proto-oncogene, AP-1 transcription factor subunit)
- LIG4 (DNA ligase 4)
- LTA (lymphotoxin alpha)
- MED25 (mediator complex subunit 25)
- MED31 (mediator complex subunit 31)
- MIF (macrophage migration inhibitory factor)
- MORC3 (MORC family CW-type zinc finger 3)
- MYC (MYC proto-oncogene, bHLH transcription factor)
- NDUFS4 (NADH:ubiquinone oxidoreductase subunit S4)
- NF1 (neurofibromin 1)
- NGFR (nerve growth factor receptor)
- NUPR1 (nuclear protein 1, transcriptional regulator)
- PARP10 (poly(ADP-ribose) polymerase family member 10)
- PDGFA (platelet derived growth factor subunit A)
- PDGFB (platelet derived growth factor subunit B)
- PDGFC (platelet derived growth factor C)
- PDGFRA (platelet derived growth factor receptor alpha)
- PEX2 (peroxisomal biogenesis factor 2)
- PLA2G1B (phospholipase A2 group IB)
- PMAIP1 (phorbol-12-myristate-13-acetate-induced protein 1)
- PPARG (peroxisome proliferator activated receptor gamma)
- RNASEH2B (ribonuclease H2 subunit B)
- S100A6 (S100 calcium binding protein A6)
- SFRP1 (secreted frizzled related protein 1)
- SKI (SKI proto-oncogene)
- SOD2 (superoxide dismutase 2)
- SPHK1 (sphingosine kinase 1)
- TGIF1 (TGFB induced factor homeobox 1)
- TP53 (tumor protein p53)
- TRIM32 (tripartite motif containing 32)
- UTS2 (urotensin 2)
- UTS2R (urotensin 2 receptor)
- WAPL (WAPL cohesin release factor)
- WNT1 (Wnt family member 1)
- WNT2 (Wnt family member 2)
- WNT5A (Wnt family member 5A)
- XRCC4 (X-ray repair cross complementing 4)
- ZMIZ1 (zinc finger MIZ-type containing 1)

Link: http://amigo.geneontology.org/amigo/term/GO:0048145
